Curated Gene Ontology annotations of one organism
Evidence codes: ISS sequence or structural similarity

glycerol metabolic process (biological process, GO:0006071)
- glpK (Glycerol kinase): involved in, ISS

glycerol kinase activity (molecular function, GO:0004370)
- glpK: enables, ISS

Organism: Pediococcus pentosaceus ATCC 25745
